Organism: Homo sapiens
Source: Enrichr library Azimuth 2023
Set type: marker genes of a cell type
Resource: https://azimuth.hubmapconsortium.org/

Genes (9):
ARHGAP6, ATP1A1, CACNA1D, ESRRG, FGF13, LINC01055, LINC01762, TRPM6, TRPM7

Set: Kidney-L1-Distal Convoluted Tubule
